PMC7056731 F4
Homo sapiens, Enrichr library PFOCR Pathways 2023

Study: PMC7056731
Set type: genes read from a pathway figure of a published paper
Resource: https://pfocr.wikipathways.org/

Genes (27):
- CXCL1 (C-X-C motif chemokine ligand 1)
- CXCL2 (C-X-C motif chemokine ligand 2)
- IL17RC (interleukin 17 receptor C)
- IRAK1 (interleukin 1 receptor associated kinase 1)
- IRAK4 (interleukin 1 receptor associated kinase 4)
- IRF3 (interferon regulatory factor 3)
- LATS1 (large tumor suppressor kinase 1)
- LATS2 (large tumor suppressor kinase 2)
- MAP4K3 (mitogen-activated protein kinase kinase kinase kinase 3)
- MST1 (macrophage stimulating 1)
- MYD88 (MYD88 innate immune signal transduction adaptor)
- TAB1 (TGF-beta activated kinase 1 (MAP3K7) binding protein 1)
- TAB2 (TGF-beta activated kinase 1 (MAP3K7) binding protein 2)
- TAB3 (TGF-beta activated kinase 1 (MAP3K7) binding protein 3)
- TAFAZZIN (tafazzin, phospholipid-lysophospholipid transacylase)
- TLR1 (toll like receptor 1)
- TLR2 (toll like receptor 2)
- TLR4 (toll like receptor 4)
- TLR5 (toll like receptor 5)
- TLR7 (toll like receptor 7)
- TLR8 (toll like receptor 8)
- TLR9 (toll like receptor 9)
- TRADD (TNFRSF1A associated via death domain)
- TRAF2 (TNF receptor associated factor 2)
- TRAF3 (TNF receptor associated factor 3)
- TRAF5 (TNF receptor associated factor 5)
- TRAF6 (TNF receptor associated factor 6)
